Organism: Drosophila melanogaster
Source: Gene Ontology annotations
Aspect: molecular function
Evidence codes: IMP mutant phenotype

Genes annotated directly (1):
- rdhB (retinol dehydrogenase B): enables, IMP PMID:22399771

GO term: 11-cis-retinol dehydrogenase (NADP+) activity
Catalysis of the reaction: 11-cis-retinol + NADP+ = 11-cis-retinal + NADPH + H+.
Identifier: GO:0102354
Parent terms: is a alcohol dehydrogenase (NADP+) activity
